H3K4me1_Pancreatic Islets
Homo sapiens, Harmonizome dataset Roadmap Epigenomics Histone Modification Site Profiles

Set type: histone modification site profile
Association: gene-histone modification site profile associations by modification of histone near gene in cell or tissue
Measurement: histone DNA-binding by ChIP-seq

Genes (961):
PECR, CBY3, EP400P1, MIRLET7I, ZNF271P, RPS27A, ZNF260, TAF1D, RNF169, STARD13, KLF5, EXD2, LINC00184, PREP, REXO1, RBM8A, SLC27A2, ZNF41, MORN2, PA2G4, CRLS1, UBE3B, SF3B6, PRP4K, MITD1,
CXCR6, OGFOD3, ZFP30, PPT1, ARSB, MIR591, IFT27, CYP39A1, SNORD31, ATRX, OSGEPL1, ING3, CFAP107, ABL2, TMEM205, TXNRD3, MANEA, SLITRK3, MALT1, ATF6B, PARS2, MIR4275, RBMX2, LARP1, RWDD4,
PGAP3, FAM229B, TRIAP1, DDX18, TMED3, GTF2H3, SNORD72, MIR4804, GPALPP1, ECH1, UTP4, SMC2, LOC100507557, RNASEK, PARP4, CFAP53, COX17, MIR128-1, SSTR3, UBL7, BRD1, ZBTB49, SPEF2, SRCAP, TUBGCP4,
HSPB3, C17orf75, SNORA4, HMGXB3, SPATA24, ZNF384, PSEN1, PCSK7, CNPY2, ABCB7, MRPS7, DNAJB14, ZNF266, RHNO1, TBC1D22A, CPNE4, SKA1, LSAMP, DARS1, TMEM126A, BKGD, DHFR, CHCHD4, ZNF391, PLS1,
DHRS4, ZNF230, DNAH12, MIR586, CCT6A, RAMAC, TIGD6, DTX3, VWA8, SGO1, CIDECP1, ACAA2, EYA1, RPS6KB1, ALKBH1, ZNF573, NSDHL, TMEM216, CARD16, MCM8, C5orf22, SPARCL1, TMEM74, IDH3A, SARS2,
GNAT3, COMMD1, BSCL2, MAP2K5, CYP4F24P, ARID3C, BSN-DT, TFF3, ADAMTSL1, HIKESHI, CLDN18, KDM6B, BOLA3, NUP133, NSL1, GZF1, ZNF548, DRAM2, TCN2, TPX2, DNAH5, RABGGTA, MRPL20, SNORD12B, SENP3-EIF4A1,
P2RY14, SOD2, ZFAT, PWP1, ZBTB37, PIF1, RRP15, AKAP7, TRIM2, GOLGA1, GDPGP1, TMEM185B, GMFB, ZPR1, ACAA1, ZNF410, PMEL, TRAP1, SHMT2, RAD1, POLDIP2, LRRC40, FGL2, CENPB, LOC728819,
MIR545, RCL1, PLD1, INPP5F, OSR2, MIDEAS, DMAP1, MIR4657, ZNF594, NARS2, TAF2, CHAMP1, GTF2H1, ZFYVE19, POLR3GL, DNAJC17, FGF1, CD82, AIRIM, SNORA7B, CHRNA1, IBTK, DKK4, TBC1D2B, TRNT1,
LOC100128288, POMP, SNORD62A, CHCHD2, LXN, TLR1, LOC285740, USP51, SSRP1, TMC3, CCDC51, NCAPD2, SNORD62B, LOC730101, SPDL1, NARS1, DBF4, SERPINB8, PPM1G, PIGY, WBP2, NR1H3, TMEM140, GSS, ADHFE1,
SNPH, CHMP1B, IDH3B, TMEM60, GPN1, TRPC4AP, FZD3, WDCP, CDK20, SULT1E1, SIDT2, PEX11B, BRIP1, ZNF214, IL17RC, MIR3651, DUSP22, MDH1B, RNF214, MIR3650, DIAPH3, ISCA2, PJA1, ZNF778, OAS1,
CPQ, RNASEK-C17orf49, GAK, FSBP, PTCD2, C2CD4B, ZNF229, PARP16, ANAPC16, ACP2, IGHMBP2, LRRC46, SPRYD7, SNORD83A, SLC22A5, PKHD1, TTC39C, UBL5, C1GALT1, MIR3936HG, INO80, FBXO38, XAB2, WIPI1, ATAD5,
QRSL1, LOC643542, MIR15B, RFT1, AAAS, EMC9, TMEM161B, MIR155, DRC9, FANCF, KCNT2, C5orf34, AAA1, SNORD29, ST7-AS1, GATC, URB1, CKLF-CMTM1, DHRS7B, CYB561A3, MIR1-2, TRAPPC2, KIF20B, CDHR3, ANKRD36BP1,
RAPGEF2, PNPT1, CA5B, ZNF226, C2orf15, ZNF606, DNAJB2, SLC14A1, SNORD30, NECAP1, STX8, ITGB1BP1, TRAM1L1, MAK16, C2orf76, MIR92A1, UBALD2, OFD1, FAM216A, PPIL3, BZW1, NIPAL1, RSL1D1, ABRAXAS1, ASH2L,
MORC2, ZNF670, PIH1D2, FHIT, MIR595, PCBD1, AK3, ZC3H18, ADIPOR2, SYF2, SMYD5, PET117, MIR376C, LOC100422737, GGH, RNF145, MRTO4, ARHGAP18, OPHN1, HPSE, CXADR, CWC25, ANXA13, POLA2, ZSCAN25,
DHRS11, MIR3136, PFKM, GNRHR2, NDUFS3, BYSL, RASA1, DIXDC1, RHOT1, FOXJ2, TMEM41A, GPR107, ZNF839, LOC100507462, CCDC174, SNORA61, PTENP1, ZNF419, MVK, BRF2, NDUFA7, BTBD9, ERVK13-1, SEPHS2, SLC35H1,
SRSF11, FLYWCH1, SSNA1, CDCA5, DCTD, ALKBH3, STK36, CDC20B, MMAB, STEAP2, CAAP1, HIVEP1, ERC1, CEP85L, ADPGK, MIR593, GAS5, MIR374A, PPHLN1, SLC25A27, GOPC, RELL1, TOM1L2, SLEAR, TNRC6B,
MIR4797, TNFAIP1, GPR183, RNF166, GCLC, MRPS27, RPS26, ZFPL1, BLOC1S1, ZNF804A, TAF5L, ZKSCAN3, POPDC1-AS1, RSPH4A, CHMP4A, ALG11, DCLRE1C, ZNF334, CFLAR-AS1, TMEM38B, FOXM1, BBLN, MIR335, DPH2, DNAJB4,
GXYLT2, CCT6B, JKAMP, SAMD12, SNORA72, TTR, PRICKLE4, CYB5B, CRAMP1, MRPS24, PPP1R42, DTWD2, CHAF1A, RPL15, YAE1, MIR3688-2, LRRIQ3, ALG5, F11, SLC9B1, L3HYPDH, ZNF17, NSFL1C, MRPL15, MAB21L3,
URB1-DT, CIB1, ZNF830, EIF3I, ACOX3, ALKBH4, MRPL43, KLHDC3, METTL18, ZNF33A, DBNL, PEX26, TUBD1, CEP15, TGFB2, PRKN, POGLUT1, METTL8, ZNF527, NEK3, APBA1, SNORA63, PRDM15, MIR4276, DCBLD1,
FGF14-IT1, ELP5, GJC3, BTRC, RPIA, SAP130, RBM19, SLC51B, LETMD1, MAPKAPK5-AS1, ZNF503-AS1, EIF2B1, TASOR2, MRPL9, DUS2, PAAF1, SNORD49A, CCDC15, GNPTG, C8B, PICK1, RALGPS2, PET100, WWP2, ZNF546,
GRHPR, CENPO, ZNF598, MRPL21, AKR1B1, IFT20, STIL, ZNF510, LRRC39, GPX1, ZNF670-ZNF695, GTF2F2, STARD9, CFAP119, PUS3, ARAF, TIMMDC1, ZNF268, ZNF444, AP1G2, GDE1, MEST, MAPKAPK5, ANAPC2, BRIX1,
TECPR1, ACOT11, CCDC107, PTPN2, CEP41, BOLA3-DT, ZNF223, TTK, TXLNB, SCARNA6, ALG8, PCDHB1, FLJ44635, MED20, SLIRP, CCDC82, MCM3AP, MEA1, LIMA1, CIAPIN1, TIMM8B, SLC25A40, PARP9, CDK2, COMMD4,
TADA2A, RBMS2, DOP1A, ID3, XPC, KIAA0513, MYCBP, NUFIP1, DDX59, HDLBP, AKT2, CFAP57, DCTN6, SCAMP3, KDM1B, SAMM50, LRP10, CRYM, TSC2, PRKACA, CXCL2, IFT56, ZNF529, ZDHHC23, SEPTIN8,
FAM81A, TOGARAM2, MIR628, MVP, CAPSL, INTU, MRPL58, KIF22, ST7-OT4, C2CD4D, ZNF784, SNRPE, COA4, GNL3, CPLANE2, FUCA2, CDC123, URB2, ZNF219, ZSCAN30, GLMP, ENKD1, BLOC1S1-RDH5, SNORD50A, HEXD,
LOC100506071, NR2F1, LYSMD2, RPS28, CETN2, MTCL2, PRICKLE2, ACTA2, ALDH5A1, DERA, RMC1, KRT222, PDE1A, MECR, MTX1, TTPAL, USP43, SNIP1, ZNF92, UBA5, CTU2, FBXL20, TDRKH, RBM34, MCTP1,
NPC2, SUPT3H, CFAP52, SNORA7A, PLPP6, ZRANB2-AS1, RALB, HARBI1, SNORD114-12, TMEM154, TNFSF15, RANGAP1, NME5, CCDC121, MRPL32, TRAPPC11, DEPDC1, SBF2, PPIB, PSMA2, ADAP2, GBP1, ZNF2, TRMT44, KRT8,
RBMS3, SNORD12, COX5B, ACACA, NDUFB6, ZC4H2, SLC35G2, SCRN2, LRGUK, MTFR1L, RNASEH1, PPARGC1A, HGD, PGS1, DPY30, WDSUB1, ENPP5, TMEM267, SLC39A13, NIP7, MRRF, MIR759, LSM11, SMPD2, ACO2,
NUP54, TEX261, LSM3, NUDT5, G0S2, NOLC1, BTBD7, ZKSCAN2, BCKDHA, PXMP4, CKLF, ACTR1B, PRRG4, ZFP82, MZT1, MPP7, SLC4A4, TWNK, SLC30A6, RGS7, ENTREP2, HDHD5-AS1, PDE7B, PYGO2, PUS10,
CCDC134, PARPBP, MIR3655, GPAT4, SNORD100, ZNF416, RMRP, LOC100506713, CHTF8, CYP3A43, UGT2B7, AFG3L1P, TAS2R19, FASTKD2, SAXO6, LOC100128531, NHEG1, BTN3A2, DOP1B, FTSJ3, ERMAP, LOC100129931, MIR873, ATP9B, ZNF35,
DNTTIP1, QSOX1, CHMP4C, ADAMTS6, MPV17, DAB1, CFAP126, FAM241B, IFRD1, NSG2, CTDNEP1, DNAAF19, TSR3, CRPPA, LAMB3, DROSHA, TMEM234, NTHL1, TUBG2, TLCD4-RWDD3, SPPL2A, SLC25A33, TM9SF1, SNORD15B, DENND2C,
PHTF2, GBE1, CUTC, TMEM67, STK33, PML, IFT70B, DRC4, TMOD2, SAMD8, LINC00467, MAT2B, LOC100130950, CFAP61, ACAD9, MIR4536-1, SNORA55, PSMD3, SNORD74, POPDC1, SLF2, DMWD, MRPL48, MANBA, LRWD1,
GTF2E1, TMEM106A, RCE1, POPDC3, SNORA84, ATG16L1, VDR, PTRHD1, WDR7, VPS33A, SNORD58C, METTL2A, CHRNB2, AMBRA1, AVPI1, FRG1BP, SH3BGR, CCDC138, ATP2C1, FRS3, RBL2, JRKL, BUD13, ZCCHC9, AHSA1,
BCAS3, TCEANC, SNORA44, SUV39H2, MSANTD3, KLC4, ZDHHC15, TATDN3, ORMDL3, MYH7B, AHCTF1, SP2, CDH18, LINC01465, NARF, FBXO22, NUP155, CLPTM1L, NEK9, CKAP5, NOPCHAP1, LOC100505715, TMEM169, BRD4, MTX3,
PPIL6, DHRS2, LINC03042, RECQL, THAP1, AP4B1, LSM4, WFDC3, ZNF382, BSN, DHRS13, MTIF2, SNORA6, SIRT2, RTN4IP1, ZSCAN22, TOPBP1, NUDCD2, SENP3, COQ9, NBN, PDSS1, SGK2, DDX23, PIN4,
DNAAF11, SERPINA10, ABL1, TUBE1, ZNF202, FPGT, MIR4779, THSD7A, DHX57, IL2, ZNF579, ZW10, TMEM175, GON4L, PES1, DISC1, HMBS, CENPBD1P, PIGB, NUB1, ZNF875, TRMT6, ATG13, MIR4651, CLIP1,
GAPT, ERBB2, HPS5, PINX1, HARS2, ZNF782, SEPTIN12, FLRT2, APBB3, EPHA7, EFTUD2, TMED9, GATB, SGCZ, FDXACB1, TTC29, RFC5, NUDT15, C16orf86, RBM43, CSRP1, NEK1, CTNNAL1, B4GALT5, TBC1D19,
GEMIN8, RPL24, XDH, BEND6, EMC1, COPG1, NKAPD1, NFKBIB, RAB36, FPGT-TNNI3K, BORA, PLA1A, DSEL, ATAD2, WBP2NL, SLC16A10, NGDN, VSTM2A, NLRP14, SAT1, CENPU, DBF4B, ZNF614, ZNF420, LOC100505918,
ASAH1, KIRREL3, SNRPB, DNAJC18, SENP1, NCKAP5L, ANXA7, KBTBD4, ERAL1, ACSS2, CKAP2, SMIM15, SNORD52, LYAR, EPHA3, EXT2, FMO4, SLC18A1, SNORD114-20, HELLS, UBE2G2, ANKRD34A, MRPS12, VMA12, LTV1,
SDE2, APOH, POR, RSAD2, IK, TMA7, PIK3C2B, EFCAB7, SLC35A4, GOLT1B, NDUFA2
